Organism: Drosophila melanogaster
Source: FlyBase phenotype annotations (phenotypic class, or the anatomical structure affected)

Genes whose perturbation gives this phenotype (1):
- ham (hamlet): ham<1> (somatic clone) PMID:22197833

Phenotype: adult olfactory receptor neuron Or67a
Adult olfactory receptor neuron (ORN) that expresses Or67a (Benton et al., 2025). Its dendrite transduces signals from antennal basiconic sensillum ab10 and it responds to esters (Benton et al., 2025). Its axon innervates antennal lobe glomerulus DM6, bilaterally (Benton et al., 2025). It develops from an Nab precursor (Benton et al., 2025). There are around 25 of these cells on each side (Benton et al., 2025).
Identifier: FBbt:00067020
Synonyms: adult ORN Or67a; odorant receptor neuron Or67a; ORN (Or67a); ORN ab10A; ORN Ab10B; ORN_DM6
Parent terms: is a antennal olfactory receptor neuron of basiconic sensillum; is a bilateral antennal lobe receptor neuron
